Organism: Rattus norvegicus
Source: Gene Ontology annotations
Aspect: molecular function
Evidence codes: IDA direct assay; IEA electronic annotation; ISO sequence orthology; ISS sequence or structural similarity

Genes annotated directly (3):
- Slc36a4 (solute carrier family 36 member 4): enables, ISO
- Slc7a5 (solute carrier family 7 member 5): enables, ISS; IEA; ISO
- Slc16a10 (solute carrier family 16 member 10): enables, IDA PMID:11278508; IEA; ISO

GO term: L-tryptophan transmembrane transporter activity
Enables the transfer of L-tryptophan from one side of a membrane to the other. Tryptophan is 2-amino-3-(1H-indol-3-yl)propanoic acid.
Identifier: GO:0015196
Synonyms: L-tryptophan permease activity
Parent terms: is a aromatic amino acid transmembrane transporter activity; is a L-amino acid transmembrane transporter activity
